GO term: flap-structured DNA binding
Species: Gallus gallus
Database: Gene Ontology annotations
Description: Binding to a flap structure in DNA. A DNA flap structure is one in which a single-stranded length of DNA or RNA protrudes from a double-stranded DNA molecule.
Identifier: GO:0070336
Parent terms: is a DNA binding
Child terms with annotated genes: 3'-flap-structured DNA binding (1)
Aspect: molecular function
Evidence codes: IBA biological aspect of ancestor; IEA electronic annotation

Genes annotated directly (1):
- FAN1 (FANCD2/FANCI-associated nuclease 1): enables, IBA; IEA

Further genes annotated to more specific terms (1):
WRN
